Toll-Like Receptor Pathway 1
Rattus norvegicus, PathWhiz, Enrichment Map gene sets

Identifier: PW064909
Note: members projected from human orthologs

Genes (30):
- Cd14 (CD14 molecule)
- Nfkb1 (nuclear factor kappa B subunit 1)
- Tab2 (TGF-beta activated kinase 1/MAP3K7 binding protein 2)
- Ikbkb (inhibitor of nuclear factor kappa B kinase subunit beta)
- Jun (Jun proto-oncogene, AP-1 transcription factor subunit)
- Tlr7 (toll-like receptor 7)
- Map2k4 (mitogen activated protein kinase kinase 4)
- Mapk8 (mitogen-activated protein kinase 8)
- Elk1 (ETS transcription factor ELK1)
- Mapk14 (mitogen activated protein kinase 14)
- Nfkbia (NFKB inhibitor alpha)
- Map2k3 (mitogen activated protein kinase kinase 3)
- Map3k1 (mitogen-activated protein kinase kinase kinase 1)
- Ecsit (ECSIT signaling integrator)
- Tlr3 (toll-like receptor 3)
- Tollip (toll interacting protein)
- Tlr4 (toll-like receptor 4)
- Ikbkg (inhibitor of nuclear factor kappa B kinase regulatory subunit gamma)
- Map2k6 (mitogen-activated protein kinase kinase 6)
- Myd88 (MYD88, innate immune signal transduction adaptor)
- Irak1 (interleukin-1 receptor-associated kinase 1)
- Map3k7 (mitogen activated protein kinase kinase kinase 7)
- Fos (Fos proto-oncogene, AP-1 transcription factor subunit)
- Traf6 (TNF receptor associated factor 6)
- Chuk (component of inhibitor of nuclear factor kappa B kinase complex)
- Rela (RELA proto-oncogene, NF-kB subunit)
- Eif2ak2 (eukaryotic translation initiation factor 2-alpha kinase 2)
- Ppara (peroxisome proliferator activated receptor alpha)
- Tirap (TIR domain containing adaptor protein)
- Tlr2 (toll-like receptor 2)
